# Vaccinia virus TNF-alpha-receptor-like protein (gene: C22L)

Organism: Homo sapiens
Source: Enrichr library Virus-Host PPI P-HIPSTer 2020
Set type: human proteins that interact, or are predicted to interact, with a virus or viral protein
Resource: http://phipster.org/

Genes (25):
- ARHGEF4 (Rho guanine nucleotide exchange factor 4)
- ATM (ATM serine/threonine kinase)
- B2M (beta-2-microglobulin)
- BRCA1 (BRCA1 DNA repair associated)
- BTLA (B and T lymphocyte associated)
- C1QA (complement C1q A chain)
- CD70 (CD70 molecule)
- CD8A (CD8 subunit alpha)
- EGFR (epidermal growth factor receptor)
- FASLG (Fas ligand)
- GRB2 (growth factor receptor bound protein 2)
- ITGA4 (integrin subunit alpha 4)
- KIR3DS1 (killer cell immunoglobulin like receptor, three Ig domains and short cytoplasmic tail 1)
- LILRB1 (leukocyte immunoglobulin like receptor B1)
- LILRB2 (leukocyte immunoglobulin like receptor B2)
- LTA (lymphotoxin alpha)
- SRC (SRC proto-oncogene, non-receptor tyrosine kinase)
- STAT1 (signal transducer and activator of transcription 1)
- STAT3 (signal transducer and activator of transcription 3)
- TNF (tumor necrosis factor)
- TNFRSF1A (TNF receptor superfamily member 1A)
- TNFSF10 (TNF superfamily member 10)
- TNFSF14 (TNF superfamily member 14)
- TNFSF15 (TNF superfamily member 15)
- VCAM1 (vascular cell adhesion molecule 1)
